Organism: Mus musculus
Source: Gene Ontology annotations
Aspect: molecular function
Evidence codes: IBA biological aspect of ancestor; IEA electronic annotation; ISO sequence orthology; ISS sequence or structural similarity; TAS traceable author statement

Genes annotated directly (1):
- Th: enables, TAS PMID:7592982; IEA; ISS; IBA; 1 more

GO term: tyrosine 3-monooxygenase activity
Catalysis of the reaction: L-tyrosine + tetrahydrobiopterin + O2 = 3,4-dihydroxy-L-phenylalanine + 4-alpha-hydroxytetrahydrobiopterin + H2O.
Identifier: GO:0004511
Synonyms: tyrosine 3-hydroxylase activity; tyrosine hydroxylase activity
Parent terms: is a oxidoreductase activity, acting on paired donors, with incorporation or reduction of molecular oxygen, reduced pteridine as one donor, and incorporation of one atom of oxygen
